Gene list: PMC7616986-EMS181817-supplement-Supplemenatry_tables.pdf-401-HSF1_HSF1
Species: Homo sapiens
Database: Harmonizome dataset Rummagene Transcription Factor Associations 2026
Study: PMC7616986
Set type: transcription factor
Association: gene-transcription factor associations from automated text-mining of biomedical literature
Measurement: association by text-mining

Genes (24):
AQR, AURKC, CHGA, CSTL1, CYSLTR1, FAM111A, FAM151B, HTRA1, KLK4, L3MBTL4, LETMD1, MILR1, MYEF2, OCA2, OVGP1, SIMC1, SLC30A6, TMEM123, TMEM60, TMEM72, ZGLP1, ZNF587B, ZNF79, ZSCAN31
